Organism: Homo sapiens
Source: Human Phenotype Ontology gene annotations

Genes with this phenotype in their diseases (2):
- CD4 (CD4 molecule): immunodeficiency 79 (OMIM:619238, 1/1)
- IVNS1ABP (influenza virus NS1A binding protein): immunodeficiency 70 (OMIM:618969)

Phenotype: Palmar warts
Multiple verrucous lesions on the skin of the palm. These lesions are raised, have a thickened and rough surface, and may display prominent black dots (thrombosed capillaries). Palmar warts are caused by human papillomavirus (HPV).
Identifier: HP:0033004
Parent terms: is a Abnormal skin morphology of the palm
